# T cell homeostasis

Organism: Xenopus tropicalis
Source: Gene Ontology annotations
Aspect: biological process
Evidence codes: IBA biological aspect of ancestor

The process of regulating the proliferation and elimination of T cells such that the total number of T cells within a whole or part of an organism is stable over time in the absence of an outside stimulus.

Genes annotated directly (1):
- ppp2r3c (protein phosphatase 2 regulatory subunit B', gamma): involved in, IBA

Further genes annotated to more specific terms (2):
fas, tnfrsf10b

Identifier: GO:0043029
Synonyms: T lymphocyte homeostasis; T-cell homeostasis; T-lymphocyte homeostasis
Parent terms: is a lymphocyte homeostasis
Child terms with annotated genes: activation-induced cell death of T cells (2)
